# regulation of leukocyte tethering or rolling (GO:1903236)

Organism: Mus musculus
Source: miEAA, GO Annotations indirect mature

microRNAs (9):
- mmu-let-7b-5p
- mmu-miR-136-5p
- mmu-miR-149-5p
- mmu-miR-15a-5p
- mmu-miR-190a-5p
- mmu-miR-223-3p
- mmu-miR-24-3p
- mmu-miR-297a-5p
- mmu-miR-9-5p
